iModulon: Fe-related-2 iModulon
Species: Escherichia coli K-12 MG1655
Database: iModulonDB, dataset precise815
Category: Metal Homeostasis
Method: independent component analysis of an RNA expression compendium
Expression variance explained: 0.32%

Member genes:
- ybiX (b0804): PKHD-type hydroxylase YbiX [Function unknown]
- sodB (b1656): superoxide dismutase (Fe) [Energy production and conversion]
- mntH (b2392): Mn(2(+))/Fe(2(+)): H(+) symporter MntH [Inorganic ion transport and metabolism]
- fecR (b4292): regulator for fec operon, periplasmic [Inorganic ion transport and metabolism]
- fecI (b4293): RNA polymerase sigma factor FecI [Transcription]
- yjjZ (b4567): protein YjjZ [Function unknown]
